Organism: Homo sapiens
Source: Enrichr library DisGeNET
Set type: genes associated with a disease
Resource: https://www.disgenet.org

Genes (396):
MDM2, CXCL8, BUB1B, RMDN1, SIRT1, WNT2, TBP, ACKR3, SSX1, EWSR1, MIR27A, MET, ARRB1, KITLG, DHDDS, SIX1, JARID2, MYOD1, SP1, MERTK, HMGXB3, TDP1, FEM1A, DUX1, STAT6,
MIR378A, CA8, MCL1, CCN3, ESR2, AHSA1, HMGA2, MAGT1, PMS2, NOTCH3, ARHGAP24, WASF1, FN1, KIDINS220, IAPP, TNFRSF10B, POU2F2, RBPJ, SLC2A1, LUC7L3, RMDN3, CCND2, MOK, AADAC, MAP2K4,
BIRC2, MYCN, PDGFRA, MBD2, CASP8, SPRY4, MSH2, OLFM1, EPOR, SNRPF, SHH, ABCG2, F2R, ABCB1, MAPK1, MSTN, CFHR1, CXCR4, CDC42, CDKN1A, SPP1, SMARCB1, EPO, NF1, PDPK1,
BAG3, IGF2, NOTCH1, TNFSF13B, SYNJ1, EPHB2, ABCC1, AKT1, SMO, NCAM1, MARK2, MTMR11, MAML1, CD274, CIB2, HGF, SP3, STIM1, CAV1, DLK1, CAV3, ATM, POLDIP2, MMP14, IGHV1-12,
MIR17HG, HRAS, GGCT, CEACAM7, HEY1, CXCL16, NRAS, PTPN22, PTHLH, FNDC5, TBC1D9, SLC3A2, PLAT, MAPK3, H19, DUX4, PARD3, HIC1, BRAF, TFAP2B, ATP2B1, PLAU, TGFB1, CEACAM3, EGF,
MEG3, FOXO3, LIFR, LIF, DMPK, EZR, SART3, CRK, ODC1, NOG, SETD2, YY1AP1, UTS2R, FOXM1, FSD1L, ST8SIA4, TNNT1, CSRP1, CCL5, ITGAM, NFKB1, VIM, GLI3, GLI1, ARHGEF25,
HSP90AA1, SPRY1, MIB1, NR0B1, POU4F1, DICER1, CXCL12, EZH2, PDGFD, DYRK1B, IGF1, PHB2, FABP2, CLTC, ALK, PAK1, ERG, HLA-DRB1, CRKL, PIK3CA, CIITA, GLB1, KDM1A, PPARGC1A, IL4,
GLI2, CHRNG, F3, NACA, F2RL2, MAP2K7, PDGFC, CDKN2C, PIK3CD, SYT1, SMARCA1, MAPK14, CHEK2, MTOR, BRCA1, CD47, ARPC5, PROM1, PIK3CB, IL15, GABPA, TNFSF10, FGFR4, ETV4, RB1,
HDAC6, FOXF1, RAG2, RARA, ANGPT2, RNF19A, NES, GRAP2, SLC67A1, SS18, FCGRT, SMAD4, CDK4, MMP9, PAX7, PTCH1, BMP4, FADD, CAVIN1, TNF, PDIK1L, MB, PAX3, SLFN11, SIRT2,
CXCR2, CCL2, AP2B1, CLTCL1, PAX9, MIR206, ALPI, MYOG, JAG1, SUFU, MAPK8, SLC52A2, CARM1, BAGE, CHPT1, MLH1, NFE2L2, FBXW4, SMYD1, ST8SIA2, MEF2C, RPS6KA2, XIAP, ESR1, TERT,
NBN, PDLIM4, IGF2BP1, MINDY3, SSX2, UTS2, EIF3K, CD99, RHD, MRM2, PWAR1, IRS1, TP73, GPC5, MEF2D, PAM, FGF2, BCL2, ANKRD2, TANC1, AGER, CCK, PKN1, HLA-DMA, MGMT,
NTRK1, CASP3, PIK3CG, INSR, PTEN, ANKRD1, KRAS, FHL2, PAX5, SERPINE1, TFRC, ACTL6A, MMP2, PTPN11, FSD1, HES1, SRPK3, FOXO1, ORAI1, MIR214, CDKN2A, IGFBP2, CDKN2B, SLC16A4, ABCB4,
IFNG, YBX1, ROCK1, ENOX2, MYL1, NR1I2, MKI67, LMO4, YAP1, IGF1R, HOXB6, IGFBP6, NCOA2, BCL2L1, TRA, BIRC5, PDGFRB, PCNA, CAVIN4, CFH, DES, PDLIM5, CDC123, EPHA3, CDH15,
CEACAM5, HP, TRPM5, HPSE, NCOA1, PRKCI, BMP2, PTH, PDLIM7, CIC, KIT, EGR1, RPE65, PPARA, FGFR3, VEGFA, MYC, DLL1, PLK1, TNFRSF1B, TRBV20OR9-2, TIMM10, YES1, ITGA2, MIR203A,
RMDN2, MYF6, SMARCA4, G6PD, CUX1, ERBB3, SLC16A3, MIR29A, AIMP2, PGP, TP53, FEV, HIF1A, MIR450B, TBX5, WNT3A, MIR411, FGFR1, VPS13A, TTN, ERBB2, STAT1, CMTR1, P4HTM, ILK,
PTMA, PTPRC, FAM193B, PARP1, PSG2, XAB2, MSH6, CDKN1C, SGSM3, PLG, KAT2B, EGFR, AP2A1, HES6, SLC12A9, HMGB1, GPT, CNR1, DMD, SYBU, MDM4

Gene list: Rhabdomyosarcoma
